Organism: Homo sapiens
Source: DisGeNET, all sources
Class: Disease or Syndrome

Score 0.1 to 0.3 (1):
CSF3

Score below 0.1, mostly text-mined (8):
SARDH, FOS, LCN2, SRL, VIM, NR1I2, IL22, TANGO2

Disease: Enterobacteriaceae Infections
UMLS: C0014347
